DUSP18
Homo sapiens, Harmonizome dataset DEPOD Substrates of Phosphatases

dual specificity phosphatase 18. Dual-specificity phosphatases (DUSPs) constitute a large heterogeneous subgroup of the type I cysteine-based protein-tyrosine phosphatase superfamily. DUSPs are characterized by their ability to dephosphorylate both tyrosine and serine/threonine residues. They have been implicated as major modulators of critical signaling pathways. DUSP18 contains the consensus DUSP C-terminal catalytic domain but lacks the N-terminal CH2 domain found in the MKP (mitogen-activated protein kinase phosphatase) class of DUSPs (see MIM 600714) (summary by Patterson et al., 2009 [PubMed 19228121]).[supplied by OMIM, Dec 2009] (NCBI Entrez Gene Database, 150290)

Link: http://www.koehn.embl.de/depod/showp.php?gene=DUSP18
Set type: phosphatase
Association: substrate-phosphatase associations from curation of literature and protein informatics databases
Measurement: association by data aggregation

Genes (1):
- MAPK8 (mitogen-activated protein kinase 8)
